Disease: galactosemia
Species: Rattus norvegicus
Database: Rat Genome Database disease ontology annotations
Description: A carbohydrate metabolic disorder that involves a defect in galactose metabolism resulting in toxic levels of galactose 1-phosphate in various tissues.
Identifier: DOID:9870
Synonyms: DEFICIENCY OF UDPGLUCOSE-HEXOSE-1-PHOSPHATE URIDYLYLTRANSFERASE; galactosaemia; galactose intolerance; galactosemias; UDPGlucose Hexose 1 Phosphate Uridylyltransferase Deficiency; UTP Hexose 1 Phosphate Uridylyltransferase Deficiency
Parent terms: is a carbohydrate metabolic disorder; is a Metabolic Brain Diseases, Inborn
Child terms with annotated genes: galactosemia 4 (1); galactose epimerase deficiency (1); classic galactosemia (2); galactokinase deficiency (2)
Evidence codes: IEP expression pattern; ISO sequence orthology; ISS sequence or structural similarity

Genes annotated directly (7):
- Akr1b1 (aldo-keto reductase family 1 member B1): IEP PMID:16936110
- Cryaa (crystallin, alpha A): IEP PMID:1707863
- Ddit3 (DNA-damage inducible transcript 3): IEP PMID:16936110
- Dnaja1 (DnaJ heat shock protein family (Hsp40) member A1): ISO from ClinVar PMID:28492532
- Gale (UDP-galactose-4-epimerase): ISO from CTD PMID:25526675
- Galk1 (galactokinase 1): ISO from CTD PMID:7670469
- Galt (galactose-1-phosphate uridylyltransferase): ISO from ClinVar PMID:10070616; ISO from CTD PMID:22773758; ISS from MouseDO

Further genes annotated to more specific terms (3):
Galm, Galt<em3Mcwi>, Nr3c1
